physostigmine
Homo sapiens, DSigDB

Evidence: text mining of abstracts

Genes named with it (4):
- AATF (apoptosis antagonizing transcription factor): PMID 20144867, 20144867, 20230371, 20230371, 21787180, 23973658
- ACHE (acetylcholinesterase (Yt blood group)): PMID 20144867, 20230371, 20221936, 20849808, 23975732, 20079556
- SH2D3C (SH2 domain containing 3C): PMID 21924263, 22640809, 20338223, 22569291, 23147415
- SLC25A20 (solute carrier family 25 member 20): PMID 22110723, 22796599, 20458473, 23747570, 21557951, 21059764
